Organism: Homo sapiens
Source: DisGeNET, all sources
Class: Disease or Syndrome

Score 0.3 or more (3):
MAT1A, AHCY, GNMT

Score below 0.1, mostly text-mined (13):
ACAT1, ADK, CBS, FAH, IL6, MAT2A, MMP2, MNAT1, SPP1, PEA15, ALG1, MCCD1, LOC102724560

Disease: Hepatic methionine adenosyltransferase deficiency
UMLS: C0268621
